Organism: Mus musculus
Source: Enrichr library MGI Mammalian Phenotype 2017
Set type: genes associated with a phenotype

Genes (79):
Abcd2 Ache Ank Atp2b2 Bmal1 Cacna1a Cacnb1 Cacnb4 Camta1 Caprin1 Casr CCL13 Clcn3 Clcn7 Cntn1 Col25a1 Cplx2 Dnajc5 Dscam Dst Enpp1 Fgf14 Flnb Fzd4 Gabbr1
Gan Glra1 Glrb Gnas Gphn Grid2 Hcn2 Hcrt Hexb Hgs Inpp4a Ireb2 Itgb1 Kcna1 Kcna2 KCNE1B Kcnj10 Large1 Lgi4 Lrig2 Ndufs4 Ngfr Olig2 Otog Otop1
Prkn Pura Reep1 Reln Runx3 Ryr1 Sbf2 Scn10a Scn1a Scn8a Scube3 Sema3a Sil1 Slc12a5 Slc27a4 Slc35c1 Smad3 Smap1 Sptbn4 Stac3 Suz12 Trak1 Trib2 Ube3a Unc5c
Vamp1 Wnt1 Zfyve26 Zic5

Set: MP:0001504 abnormal posture
